# UDP-glucose transmembrane transporter activity

Organism: Schizosaccharomyces pombe
Source: Gene Ontology annotations
Aspect: molecular function
Evidence codes: EXP inferred from experiment; IBA biological aspect of ancestor

Enables the transfer of a UDP-glucose from one side of a membrane to the other. UDP-glucose is a substance composed of glucose in glycosidic linkage with uridine diphosphate.

Genes annotated directly (1):
- hut1 (UDP-galactose transporter HUT1): enables, EXP (occurs in Golgi membrane) PMID:27587357; IBA

Identifier: GO:0005460
Parent terms: is a pyrimidine nucleotide-sugar transmembrane transporter activity
